Organism: Mus musculus
Source: Mouse Genome Informatics, Mammalian Phenotype annotations of single-gene genotypes

Genes whose perturbation gives this phenotype (11):
- Atmin (ATM interactor): Atmin<gpg6>/Atmin<gpg6> PMID:19235720; Atmin<tm1.1Jhh>/Atmin<tm1.1Jhh> PMID:20975950; Atmin<m1H>/Atmin<m1H> PMID:25294941; 1 more
- b2b1929Clo: b2b1929Clo/b2b1929Clo
- Dynll1 (dynein light chain LC8-type 1): Dynll1<Gt(EUCE0287d04)Hmgu>/Dynll1<Gt(EUCE0287d04)Hmgu> PMID:25294941
- Fgf10 (fibroblast growth factor 10): Fgf10<tm1Wss>/Fgf10<tm1Wss> PMID:9784490; Fgf10<tm1Ska>/Fgf10<tm1Ska> PMID:11062007; Fgf10<tm1.1Sms>/Fgf10<tm1.1Sms> PMID:19618463; 1 more
- Fgfr2 (fibroblast growth factor receptor 2): Fgfr2<tm1.1Dsn>/Fgfr2<tm1.1Dsn> PMID:10631169; Fgfr2<tm3Dsn>/Fgfr2<tm3Dsn> PMID:11180951; Fgfr2<tm2.1Lni>/Fgfr2<tm2.1Lni> PMID:12135917
- gpg1: gpg1/gpg1 PMID:19235720
- gpg2: gpg2/gpg2 PMID:19235720
- gpg3: gpg3/gpg3 PMID:19235720
- gpg4: gpg4/gpg4 PMID:19235720
- gpg5: gpg5/gpg5 PMID:19235720
- Rdh10 (retinol dehydrogenase 10 (all-trans)): Rdh10<tm1.1Ics>/Rdh10<tm1.1Ics> PMID:21930923; Rdh10<tm2Ics>/Rdh10<tm2Ics> PMID:21930923

Phenotype: absent lungs
absence of the paired lobed visceral organs of respiration in the pulmonary cavity of the thorax where aeration of the blood normally occurs
Identifier: MP:0001181
Synonyms: absence of lungs
Parent terms: is a abnormal lung morphology
